Gene list: PMC2888634__F4
Species: Homo sapiens
Database: Harmonizome dataset PFOCR Pathway Figure Associations 2023
Description: Drug-induced DNA damage may be repaired by various DNA repair pathways, or apoptosis may be triggered as a result of attempted repair of platinum-induced damage by the Mismatch Repair pathway (Pathway Figure Optical Character Recognition, )
Study: PMC2888634
Link: https://pfocr.wikipathways.org/figures/PMC2888634__F4.html
Set type: pathway

Genes (14):
BRCA1, DHFR, ERCC1, FANCD2, FHIT, HDAC6, NPRL2, RAD23A, RAD51, RRM1, XPA, XPC, XRCC1, XRCC2
